Organism: Mus musculus
Source: miEAA, miRPathDB GO Molecular function mature

microRNAs (3):
mmu-miR-664-3p mmu-miR-210-3p mmu-miR-503-5p

microRNA set: RNA polymerase II general transcription initiation factor binding
